Organism: Homo sapiens
Source: ChEA3 tissue library, hematopoietic
Content: genes co-expressed with the factor in samples of this tissue

Co-expressed genes (300):
GS1-309P15.3, MTCO2P4, DMAC1P1, ZNF646P1, RPS27P15, CNIH2, AGAP5, CLCNKA, POLR1B, RP11-173A8.2, ASB1, RAB3GAP1, ENO1P1, CTC-308K20.4, DNAAF3, TTBK1, IGHVII-51-2, OR7E86P, MTCYBP2, NDUFA8P1, FBH1, CIBAR1, CES5A, ENTPD7, POMT2,
ZMAT1, POU5F1B, CTB-179I1.1, RP11-322E11.1, CTPS1, RP11-204K16.1, OFD1P3Y, NDUFB4P4, RP11-621H8.1, CTC-352P4.1, RP11-265D19.6, FNDC3CP, RP11-670N15.2, RP11-173M1.3, AP003068.18, COMMD6, GIMAP3P, RPL39P6, FBXL13, SMIM7, CDK10, RP11-258C19.4, CLCNKB, RPL22P11, ZNF19,
RP13-254B10.1, UCP2, UGT2B26P, RP11-613H2.3, CDHR4, ANKUB1, CETN3, CYP2G1P, CTD-2542C24.3, RP11-340I6.4, RPL15, PHLPP1, M1AP, C1orf167, GSPT2, RP11-121C6.4, CYCSP30, CASS4, MYF5, POM121L13P, OR8B5P, SFTA3, LINC00933, AKR1B1P1, RP11-558O12.1,
CTD-2089O24.2, ATP5MC2, ZNF282, OR7E55P, PSMB5, HDDC3, ZNF542P, ARSF, COQ9, MED18, KRT90P, DET1, KCNG4, MTIF2, IL9RP2, RP11-393B14.2, FBXW8, FAM8A5P, FOXI2, SLC25A51P2, GP2, CKMT2, COBL, MRPL10, HSD17B3,
MIPEP, CEP126, WDR83, GOLT1A, RP11-439K3.4, AGGF1P5, NDUFV3, OR51E2, RPL26P37, WDR95P, AC025335.1, CDY18P, MORN3, AC073551.1, SPSB4, RP11-403P14.1, TRMT112, AICDA, FBXL5, ZBTB49, UPK3BL1, WDR97, PIAS2, ATP5MFP3, ZNF226,
RPL7AP30, RP1-241P17.7, MTND1P10, RP5-1116H23.1, FBXL12, LRRC74BNL, CTRC, OR7E122P, LYRM4, AC002075.4, DIRAS2, TSPAN6, LLPHP1, CENPN, ZNF484, APIP, ZNF22, SLC35E1P1, PAM16, RPS7P8, UBR1, CLIC2, PRORP, GTF2IP12, SOX13,
FANCF, TAS2R10, CHRNA2, MOCS3, OR5BT1P, COMMD5, RPL23, DYNC2LI1, CTC-303L1.1, DDX49, AC002523.1, SMN1, RPL3, RPL15P20, ELK1P1, AC006028.11, MRPL48, FRG1HP, NVL, MALL, TESPA1, NDUFA9, RP11-541H12.1, PCTP, RPS18,
RP11-529K1.3, ALG14, ERMARD, FOXO1B, RP1-72A23.3, DUX4L31, OR7E129P, TRBV4-2, QTRT1, RP11-51O6.1, OR7E158P, WDR83OS, CRADD, H2AZP3, GPC2, MFSD8, POLR2G, ANKRD62P1, NPM1P24, AC006116.27, NDE1P2, MCOLN3, PLOD3, PABIR3, HMGCL,
FAM231B, PKD1L2, EEF1A1P38, NPM1P34, EXOSC5, RPS14, FAHD2CP, COX18, SRP14, ZNF114, RP11-483G21.3, EEF1A1P41, RPL31P50, EHD3, HMGB1P24, ZNF879, RPL7L1P2, AC098614.2, CTD-2192J16.15, AFAP1L2, ATP5F1C, MRPS18C, PSMB10, INKA1, GGT6,
ECH1, DYNLT3P1, MAPK8IP2, C7, AC105443.2, RP5-981L23.2, MOGAT3, RP11-500M8.7, TRMT10B, MUC21, MRPL57, ANAPC16, PIWIL2, NPM1P42, PDE6G, LRRC36, RP11-757O6.4, RP11-568K15.1, PRELP, RP11-393N21.1, GHC-1077H7.2, RP11-315O8.1, TIMM13, LRRC8E, C2orf15,
ICAM4, IFT43, BEX3, CEP68, RP11-477G18.2, ZNF157, HSPD1P16, CYP1A2, RP1-37N7.6, CSTPP1, RABL2A, FADS6, OR5AW1P, ASPSCR1, RP11-339B9.1, PCDHGA1, RP4-592A1.2, AC107083.1, SV2C, ACTR3C, NUDT19P5, MRPS7, ZMAT5, COL24A1, CTB-102L5.4,
SNX16, RPL18A, ZNF85, FBXO36P1, CTC-412M14.6, COA3, TCF23, RP11-355O1.7, FAM30C, TZMP1, MSMP, NDUFA3, SLC5A5, AC005178.1, CYYR1, PFDN5, RP11-52B19.10, ZNF626, PIF1, PAAF1, FMC1, LARP1B, ARL2, KRTAP15-1, EYS

Transcription factor: CREB3L4 (cAMP responsive element binding protein 3 like 4)
